Organism: Rattus norvegicus
Source: miEAA, GO Annotations indirect mature

microRNAs (1):
rno-miR-30a-5p

microRNA set: positive regulation of coagulation (GO:0050820)
